# GO0052794 exo alpha 2 >3 sialidase activity

Organism: Mus musculus
Source: miEAA, miRWalk GO mature

microRNAs (1):
- mmu-miR-7b-5p
